microRNA set: nervous system development (GO:0007399)
Species: Rattus norvegicus
Database: miEAA, GO Annotations indirect mature

microRNAs (24):
rno-miR-214-3p, rno-miR-34a-5p, rno-miR-218a-5p, rno-miR-290, rno-let-7d-5p, rno-miR-223-3p, rno-miR-10b-5p, rno-miR-141-3p, rno-miR-29a-3p, rno-miR-1-3p, rno-miR-30a-5p, rno-miR-150-5p, rno-miR-134-5p, rno-miR-29b-3p, rno-miR-124-3p, rno-miR-320-3p, rno-miR-206-3p, rno-miR-376b-5p, rno-miR-21-5p, rno-miR-409a-3p, rno-miR-203a-3p, rno-miR-494-3p, rno-miR-181d-3p, rno-miR-7a-5p
